# stationary phase viability unaffected by beta-hibitakanine

Organism: Schizosaccharomyces pombe
Source: PomBase single-locus phenotype annotations

A cell population phenotype in which the proportion of cells in the population remains viable after entering stationary phase does not change in the presence of beta-hibitakanine. Normally, wild-type cell populations survive longer in the presence of beta-hibitakanine than in its absence.

Genes whose perturbation gives this phenotype (1):
- sty1 (mitogen-activated protein kinase Sty1): sty1delta (deletion, cell growth assay) PMID:29900664

Identifier: FYPO:0006738
Synonyms: loss of stationary phase viability extension in presence of beta-hibitakanine
Parent terms: is a cell population phenotype; is a abnormal phenotype
